Organism: Homo sapiens
Source: Human Phenotype Ontology gene annotations
Further genes annotated only to more specific terms: 439

Genes with this phenotype in their diseases (1):
- MED12 (mediator complex subunit 12): Hardikar syndrome (ORPHA:1415, frequent)

Phenotype: Abnormality of the biliary system
An abnormality of the biliary system.
Identifier: HP:0004297
Parent terms: is a Abnormality of the liver
Child terms with annotated genes: Biliary tract abnormality (120); Cholestasis (311); Abnormality of the gallbladder (122); Malformation of the hepatic ductal plate (8); Portal fibrosis (18); Portal inflammation (8)
